LYRM4 (Homo sapiens): relations recorded in curated interaction databases

LYRM4 interacts with ACAD9 (BioGRID) [PMID 32877691]; AUH (BioGRID) [PMID 32877691]; BCKDHA (BioGRID) [PMID 27499296]; C1QBP (BioGRID) [PMID 27499296, 32877691]; CARTPT (BioGRID) [PMID 33961781]; CDNF (BioGRID) [PMID 26186194]; CHCHD2 (BioGRID) [PMID 27499296]; CLPP (BioGRID) [PMID 31056398, 32628020]; CS (BioGRID) [PMID 32877691, 34079125]; DDAH1 (BioGRID) [PMID 27499296]; ECH1 (BioGRID) [PMID 27499296]; EFCAB13 (BioGRID) [PMID 33961781]; EPS8 (BioGRID) [PMID 33961781]; EXD2 (BioGRID) [PMID 32877691]; FASTKD5 (BioGRID) [PMID 32877691]; FBXO2 (BioGRID) [PMID 33961781]; FOXA1 (BioGRID) [PMID 30572598]; FXN (IntAct/BioGRID) [PMID 27499296, 31101807]; GATD3 (BioGRID) [PMID 32877691]; GFM1 (BioGRID) [PMID 32877691]; GPX7 (IntAct/BioGRID) [PMID 28514442, 33961781]; HINT2 (BioGRID) [PMID 32877691]; HLA-DPB1 (IntAct/BioGRID) [PMID 26186194, 28514442, 33961781]; HNF4A (BIND) [PMID 14988562]; HOGA1 (BioGRID) [PMID 27499296].
LYRM4 interacts with HSCB (IntAct/BioGRID) [PMID 28380382, 33957083]; HSPA9 (BioGRID) [PMID 35831314]; HSPD1 (IntAct/BioGRID) [PMID 29568061, 35831314]; IDE (BioGRID) [PMID 27499296]; INS (BioGRID) [PMID 32457219]; ISCU (IntAct/BioGRID) [PMID 27499296, 31101807, 33961781]; KEAP1 (IntAct) [PMID 34591642]; KLHL22 (IntAct/BioGRID) [PMID 28514442, 33961781]; MDH2 (BioGRID) [PMID 32877691]; METTL15 (BioGRID) [PMID 32877691]; METTL17 (BioGRID) [PMID 32877691]; MGST3 (IntAct) [PMID 29568061]; MRM1 (BioGRID) [PMID 29568061]; MRPL11 (BioGRID) [PMID 32877691]; MRPS26 (BioGRID) [PMID 32877691]; MRRF (BioGRID) [PMID 32877691]; MTERF3 (BioGRID) [PMID 32877691]; MTIF2 (BioGRID) [PMID 32877691]; MTRES1 (BioGRID) [PMID 32877691]; MTRF1 (BioGRID) [PMID 32877691]; MTRF1L (BioGRID) [PMID 32877691]; NDUFAB1 (IntAct/BioGRID) [PMID 26186194, 27499296, 28514442, 33961781]; NECTIN2 (IntAct/BioGRID) [PMID 21988832]; NFS1 (IntAct/BioGRID) [PMID 26342079, 26344197, 27499296, 31101807, 33961781]; NRDC (BioGRID) [PMID 27499296].
LYRM4 interacts with PDK1 (IntAct/BioGRID) [PMID 29568061]; PMPCA (BioGRID) [PMID 27499296, 32877691]; PMPCB (BioGRID) [PMID 27499296, 32877691]; PRKN (BioGRID) [PMID 35256949]; RAB24 (BioGRID) [PMID 33961781]; RHOG (BioGRID) [PMID 31871319]; RNF113A (BioGRID) [PMID 35819319]; S100P (BioGRID) [PMID 33961781]; SDHA (BioGRID) [PMID 35831314]; SSBP1 (BioGRID) [PMID 32877691]; TACO1 (BioGRID) [PMID 32877691]; TBRG4 (BioGRID) [PMID 32877691]; TFAM (BioGRID) [PMID 32877691]; TRUB2 (BioGRID) [PMID 32877691]; TSFM (BioGRID) [PMID 32877691]; TUFM (BioGRID) [PMID 32877691]; UBA1 (BioGRID) [PMID 33961781]; VWA8 (BioGRID) [PMID 32877691]; ZWINT (IntAct/BioGRID) [PMID 26186194, 28514442, 33961781].
LYRM4 is affected by pyridoxal 5'-phosphate(2-) (IntAct) [PMID 14681455, 27519411, 29097656, 29219157, 34199378].
LYRM4 is in a complex with AFG3L2 (CORUM) [PMID 17331979]; ATP5MG (CORUM) [PMID 17331979]; FDX2 (IntAct) [PMID 14681455, 27519411, 29097656, 29219157, 34199378]; FXN (IntAct/CORUM) [PMID 14681455, 17331979, 27519411, 29097656, 29219157, 34199378]; HSPA9 (CORUM) [PMID 17331979]; HSPD1 (CORUM) [PMID 17331979]; ISCU (IntAct) [PMID 14681455, 27519411, 29097656, 29219157, 34199378]; NDUFAB1 (IntAct) [PMID 14681455, 27519411, 29097656, 29219157, 34199378]; NFS1 (IntAct) [PMID 14681455, 27519411, 29097656, 29219157, 34199378]; SDHA (CORUM) [PMID 17331979].